# B4GALT2

Organism: Homo sapiens
Source: Harmonizome dataset Pathway Commons Protein-Protein Interactions
Set type: interacting protein
Association: protein-protein associations from low-throughput or high-throughput protein-protein interaction data
Measurement: association by data aggregation

UDP-Gal:betaGlcNAc beta 1,4- galactosyltransferase, polypeptide 2. This gene is one of seven beta-1,4-galactosyltransferase (beta4GalT) genes. They encode type II membrane-bound glycoproteins that appear to have exclusive specificity for the donor substrate UDP-galactose; all transfer galactose in a beta1,4 linkage to similar acceptor sugars: GlcNAc, Glc, and Xyl. Each beta4GalT has a distinct function in the biosynthesis of different glycoconjugates and saccharide structures. As type II membrane proteins, they have an N-terminal hydrophobic signal sequence that directs the protein to the Golgi apparatus and which then remains uncleaved to function as a transmembrane anchor. By sequence similarity, the beta4GalTs form four groups: beta4GalT1 and beta4GalT2, beta4GalT3 and beta4GalT4, beta4GalT5 and beta4GalT6, and beta4GalT7. The enzyme encoded by this gene synthesizes N-acetyllactosamine in glycolipids and glycoproteins. Its substrate specificity is affected by alpha-lactalbumin but it is not expressed in lactating mammary tissue. Three transcript variants encoding two different isoforms have been found for this gene. [provided by RefSeq, Jul 2011] (NCBI Entrez Gene Database, 8704)

Genes (8):
- ACAN (aggrecan)
- FMOD (fibromodulin)
- KERA (keratocan)
- LUM (lumican)
- OGN (osteoglycin)
- OMD (osteomodulin)
- PFDN6 (prefoldin subunit 6)
- PRELP (proline and arginine rich end leucine rich repeat protein)

Link: http://www.ncbi.nlm.nih.gov/gene/8704
